Compound: TRIAMCINOLONE
Species: Homo sapiens
Database: DGIdb

Targets (22):
- ANXA1 (annexin A1): TEND
- APOE (apolipoprotein E): NCI
- AR (androgen receptor): DTC
- BCHE (butyrylcholinesterase): NCI
- CD1A (CD1a molecule): NCI
- CYP1A2 (cytochrome P450 family 1 subfamily A member 2): DTC
- CYP2C19 (cytochrome P450 family 2 subfamily C member 19): DTC
- CYP2C9 (cytochrome P450 family 2 subfamily C member 9): DTC
- CYP2D6 (cytochrome P450 family 2 subfamily D member 6 (gene/pseudogene)): DTC
- CYP3A4 (cytochrome P450 family 3 subfamily A member 4): DTC
- FGF2 (fibroblast growth factor 2): NCI
- G6PD (glucose-6-phosphate dehydrogenase): NCI
- GLCCI1 (glucocorticoid induced 1): PharmGKB
- HCG22 (HLA complex group 22): PharmGKB
- LPL (lipoprotein lipase): NCI
- MMP1 (matrix metallopeptidase 1): NCI
- NFE2L2 (NFE2 like bZIP transcription factor 2): DTC
- NFKB1 (nuclear factor kappa B subunit 1): DTC
- NR3C1 (nuclear receptor subfamily 3 group C member 1): agonist; ChEMBL, DTC, GuideToPharmacology, TTD, TdgClinicalTrial
- SERPINA6 (serpin family A member 6): TEND
- SLC2A1 (solute carrier family 2 member 1): NCI
- TGFB1 (transforming growth factor beta 1): NCI
